cGMP-mediated signaling (GO:0019934)
Caenorhabditis elegans, WormEnrichr library GO Biological Process AutoRIF

Set type: genes linked to the term through PubMed papers that mention both

Genes (10):
- cng-3 (Cyclic nucleotide-binding domain-containing protein)
- tax-4 (Cyclic nucleotide-gated channel)
- gpa-3 (Guanine nucleotide-binding protein alpha-3 subunit)
- daf-28 (uncharacterized protein)
- gcy-18 (Receptor-type guanylate cyclase gcy-18)
- ins-7 (Insulin-like peptide 7;putative insulin-like peptide beta-type 4)
- tax-2 (Cyclic nucleotide-binding domain-containing protein)
- gcy-23 (Receptor-type guanylate cyclase gcy-23)
- che-6 (Cyclic nucleotide-binding domain-containing protein)
- gcy-8 (Receptor-type guanylate cyclase gcy-8)
